# syndactyly type 8

Organism: Drosophila melanogaster
Source: Alliance of Genome Resources disease annotations
Evidence codes: IEA electronic annotation

A syndactyly characterized by isolated fusion of the fourth and fifth metacarpals that has material basis in hemizygous or homozygous mutation in the FGF16 gene on chromosome Xq21.1.

Associated genes (1):
- bnl (branchless): implicated via orthology, IEA based on FGF16 (Hsa)

Identifier: DOID:0111813
Synonyms: fusion of metacarpals 4 and 5; Metacarpal 4 5 Fusion; MF4
Parent terms: is a X-linked recessive disease; is a syndactyly; is a Congenital Hand Deformities
